Disease: hypotonia-cystinuria syndrome
Species: Mus musculus
Database: Rat Genome Database disease ontology annotations
Description: A syndrome that has material basis in homozygous deletion on chromosome 2p21 that disrupts the SLC3A1 and PREPL genes. The deletion ranges in size from 23.8 to 75.5 kb. Itis characterized_by neonatal and infantile hypotonia and failure to thrive, cystinuria type 1 and nephrolithiasis, growth retardation due to growth hormone deficiency, and minor facial dysmorphism.
Identifier: DOID:0060858
Synonyms: cystinuria with mitochondrial disease
Parent terms: is a chromosomal deletion syndrome; is a intellectual disability; is a mitochondrial metabolism disease; is a Muscle Hypotonia; is a Craniofacial Abnormalities; is a cystinuria
Evidence codes: IAGP association of genotype and phenotype; ISO sequence orthology

Genes annotated directly (4):
- Camkmt (calmodulin-lysine N-methyltransferase): IAGP from MouseDO; ISO from CTD PMID:26247364
- Ppm1b (protein phosphatase 1B, magnesium dependent, beta isoform): ISO from CTD PMID:26247364
- Prepl (prolyl endopeptidase-like): ISO from CTD PMID:26247364
- Slc3a1 (solute carrier family 3, member 1): ISO from CTD PMID:26247364
